GO Molecular Function Annotations 2025
Organism: Homo sapiens
Source: Harmonizome
curated annotations of genes with molecular functions

IL25 (interleukin-17E receptor binding; Interacting selectively and non-covalently with the interleukin-17E receptor. (Gene Ontology, GO_0030380))
ACOD1, OTC (carboxyl- or carbamoyltransferase activity; Catalysis of the transfer of a carboxyl- or carbamoyl group from one compound (donor) to another (acceptor). (Gene Ontology, GO_0016743))
CHGA, FSHB (follicle-stimulating hormone activity; The action characteristic of follicle-stimulating hormone (FSH), a gonadotrophic glycoprotein hormone secreted, in mammals, by the anterior pituitary gland. Upon receptor binding, FSH stimulates growth of Graafian follicles in the ovaries in females, and stimulates the epithelium of the seminiferous tubules to increase spermatogenesis. (Gene Ontology, GO_0016913))
CALCR, RAMP1, RAMP3 (amylin receptor activity)
PIGR (polymeric immunoglobulin receptor activity; Combining with a J-chain-containing polymeric immunoglobulin of the IgA or IgM isotypes via the Fc region, and transmitting the signal from one side of the membrane to the other to initiate a change in cell activity. (Gene Ontology, GO_0001792))
SAMD8, SGMS1, SGMS2 (ceramide cholinephosphotransferase activity; Catalysis of the reaction: CDP-choline + ceramide = CMP + H(+) + sphingomyelin. (Gene Ontology, GO_0047493))
CRYZ, HSD17B8, QDPR, RNLS (NADH binding; Interacting selectively and non-covalently with the reduced form, NADH, of nicotinamide adenine dinucleotide, a coenzyme involved in many redox and biosynthetic reactions. (Gene Ontology, GO_0070404))
CYP24A1, CYP27A1, CYP2R1, CYP3A4 (vitamin D3 25-hydroxylase activity; Catalysis of the reaction: vitamin D3 + NADPH + H+ + O2 = calcidiol + NADP+ + H2O. (Gene Ontology, GO_0030343))
TMEM86A, TMEM86B (alkenylglycerophosphocholine hydrolase activity; Catalysis of the reaction: H2O + 1-(1-alkenyl)-sn-glycero-3-phosphocholine = L-1-glycero-3-phosphocholine + an aldehyde. (Gene Ontology, GO_0047408))
GPRIN1, GRIN3A, GRIN3B (glycine-gated cation channel activity)
RAI1 (spermine synthase activity; Catalysis of the reaction: S-adenosylmethioninamine + spermidine = 5'-methylthioadenosine + spermine. (Gene Ontology, GO_0016768))
AGMO (glyceryl-ether monooxygenase activity; Catalysis of the reaction: 1-alkyl-sn-glycerol + O2 + (tetrahydrobiopterin/tetrahydropteridine) = 1-hydroxyalkyl-sn-glycerol + H2O + (dihydrobiopterin/dihydropteridine). (Gene Ontology, GO_0050479))
ACE, ACE2 (peptidyl-dipeptidase activity; Catalysis of the release of C-terminal dipeptides from a polypeptide chain. (Gene Ontology, GO_0008241))
A4GALT (lactosylceramide 4-alpha-galactosyltransferase activity; Catalysis of the reaction: beta-D-galactosyl-(1,4)-D-glucosylceramide + UDP-galactose = alpha-D-galactosyl-(1,4)-beta-D-galactosyl-(1,4)-D-glucosylceramide + UDP. (Gene Ontology, GO_0050512))
HDAC1, HDAC2, HDAC3, HDAC8 (protein decrotonylase activity)
DUS1L (tRNA-dihydrouridine16 synthase activity)
DICER1, DNASE1, DNASE1L1, DNASE1L2, DNASE1L3 (deoxyribonuclease I activity; Catalysis of the endonucleolytic cleavage of DNA to 5'-phosphodinucleotide and 5'-phosphooligonucleotide end products. (Gene Ontology, GO_0004530))
DDTL (D-dopachrome decarboxylase activity; Catalysis of the reaction: D-dopachrome + H(+) = 5,6-dihydroxyindole + CO(2). (Gene Ontology, GO_0033981))
THUMPD3 (tRNA (guanine(6)-N2)-methyltransferase activity)
ETF1, MRPL58, PTRH1, PTRH2 (aminoacyl-tRNA hydrolase activity; Catalysis of the reaction: N-substituted aminoacyl-tRNA + H2O = N-substituted amino acid + tRNA. (Gene Ontology, GO_0004045))
GART, ST20-MTHFS (cyclo-ligase activity; Catalysis of the joining of two groups within a single molecule via a carbon-nitrogen bond, forming heterocyclic ring, with the concomitant hydrolysis of the diphosphate bond in ATP or a similar triphosphate. (Gene Ontology, GO_0016882))
ACAA2, GCAT, HADHA, HADHB, SOAT1, SOAT2 (C-acetyltransferase activity; Catalysis of the transfer of an acetyl group to a carbon atom on the acceptor molecule. (Gene Ontology, GO_0016453))
TAC1, TAC3, TAC4 (neurokinin receptor binding; Interacting selectively and non-covalently with a neurokinin receptor. (Gene Ontology, GO_0031834))
CARNS1 (homocarnosine synthase activity)
IPMK, ITPK1 (inositol tetrakisphosphate kinase activity; Catalysis of the reaction: inositol tetrakisphosphate + ATP = inositol pentakisphosphate + ADP. (Gene Ontology, GO_0051765))
BBS1, PTCH1, PTCH2 (smoothened binding; Interacting selectively and non-covalently with the smoothened (smo) protein, which interacts with patched to transmit hedgehog signals. (Gene Ontology, GO_0005119))
TACR1 (sepiapterin reductase (NADP+) activity)
ATP2B4, CAV1 (nitric-oxide synthase inhibitor activity; Interacts with, and stops, prevents or reduces the activity of nitric oxide synthase. (Gene Ontology, GO_0036487))
MMACHC (cyanocobalamin reductase (cyanide-eliminating) (NADP+) activity)
IL33R (interleukin-33 binding; Interacting selectively and non-covalently with interleukin-33. (Gene Ontology, GO_0002113))
